Compound: GSK204925A
Species: Homo sapiens
Database: Probes & Drugs

Targets (7):
- AKT2 (AKT serine/threonine kinase 2): inhibitor; biochemical pActivity 5.64
- AKT3 (AKT serine/threonine kinase 3): inhibitor; biochemical pActivity 5.8
- MAP2K2 (mitogen-activated protein kinase kinase 2): inhibitor; biochemical pActivity 5.78
- MYLK3 (myosin light chain kinase 3): inhibitor; biochemical pActivity 6.86
- NQO1 (NAD(P)H quinone dehydrogenase 1): inhibitor; biochemical pActivity 5.96
- PLK1 (polo like kinase 1): cellular pActivity 6.89
- RIOK2 (RIO kinase 2): inhibitor; biochemical pActivity 5.66
